# myelomonocytic

Organism: Homo sapiens
Source: Harmonizome dataset GeneRIF Biological Term Annotations
Set type: biological term
Association: gene-biological term associations from literature-supported statements describing functions of genes
Measurement: association by literature curation

Genes (80):
U2AF1 NFATC2 JAK2 ANXA2 SPECC1 KDR DEFA3 MIR183 CD14 MYC KMT2A TP53 TET3 CBL CBFB SRSF2 NOTCH2 IL32 NOD2 TLR2 HOXA10 SEPTIN9 CEBPA CREB1 KDM1A
PTX3 RUNX1 CSF1R MYH11 ROS1 NF1 NRAS RAF1 TET1 TET2 CSF3R MIR142 IL10 KDM6A USP16 ALK SETBP1 PDGFRB FLT1 DOK2 CEBPE ASXL1 GRAP2 DNASE2 EZH2
SIPA1 KRAS DEFA1 RANBP2 BIRC5 PIK3CD SEPTIN6 MIRLET7A1 PTPN11 DNMT3A ITGAX PGF SHOC2 SPRED1 TNF STAT5A NFIX CSF2 DOK1 CD300LF SF3B1 NACA STAT3 SOS1 IL6
NFKB1 SIGLEC5 TNFAIP6 NPM1 RIT1
